GO term: rDNA heterochromatin formation
Species: Canis lupus familiaris
Database: Gene Ontology annotations
Description: The formation of heterochromatin at ribosomal DNA, characterized by the modified histone H3K9me3.
Identifier: GO:0000183
Synonyms: rDNA heterochromatin assembly
Parent terms: is a facultative heterochromatin formation; part of nucleolar chromatin organization
Aspect: biological process
Evidence codes: IBA biological aspect of ancestor; IEA electronic annotation

Genes annotated directly (2):
- BEND3 (BEN domain containing 3): involved in, IEA; IBA
- RRP8 (ribosomal RNA processing 8): involved in, IBA; IEA
